ubiquinone binding
Pseudomonas aeruginosa PAO1, Gene Ontology annotations

Binding to ubiquinone, a quinone derivative with a tail of isoprene units.

Identifier: GO:0048039
Synonyms: coenzyme Q binding
Parent terms: is a quinone binding
Aspect: molecular function
Evidence codes: IBA biological aspect of ancestor; IEA electronic annotation

Genes annotated directly (2):
- nuoM (NADH-quinone oxidoreductase subunit M): enables, IBA
- PA4767 (hypothetical protein): enables, IEA
